# excretory socket cell

Organism: Caenorhabditis elegans
Source: WormBase anatomy annotations
Further genes annotated only to more specific terms: 569

Excretory socket cell, links duct to hypodermis

Genes expressed here (5):
- atf-2 (Transcription factor atf-2): WBPaper00041324
- ddo-3 (D-aspartate oxidase 3): WBPaper00055548
- fmo-4 (Flavin-containing monooxygenase): WBPaper00049392
- let-653 (Protein let-653): WBPaper00049934
- spsb-1 (B30.2/SPRY domain-containing protein;SPRY domain-containing SOCS box protein 1;SPRY domain-containing SOCS box protein 4): WBPaper00044287

Identifier: WBbt:0004534
Parent terms: is a interfacial epithelial cell; part of excretory system
Child terms with annotated genes: excretory pore (573)
